# autosomal recessive limb-girdle muscular dystrophy type 2T

Organism: Rattus norvegicus
Source: Rat Genome Database disease ontology annotations
Evidence codes: ISO sequence orthology

An autosomal recessive limb-girdle muscular dystrophy that has material basis in homozygous or compound heterozygous mutation in the GMPPB gene encoding the beta subunit of GDP-mannose pyrophosphorylase on chromosome 3p21.

Genes annotated directly (1):
- Gmppb (GDP-mannose pyrophosphorylase B): ISO from OMIM; ISO from ClinVar PMID:16199547

Identifier: DOID:0110294
Synonyms: LGMD2T; MDDGC14; muscular dystrophy-dystroglycanopathy (limb-girdle) type C14; muscular dystrophy-dystroglycanopathy limb-girdle GMPPB-related; muscular dystrophy limb-girdle type 2T
Parent terms: is a autosomal recessive limb-girdle muscular dystrophy
